Organism: Escherichia coli K-12
Source: Gene Ontology annotations
Aspect: biological process
Evidence codes: IDA direct assay; IEA electronic annotation; IMP mutant phenotype

Genes annotated directly (2):
- asnB (asparagine synthetase B): acts upstream of or within, IMP PMID:6102982
- tdcG (L-serine deaminase III): acts upstream of or within, IDA PMID:15498577 | involved in, IEA

Genes annotated directly: involved in, IEA (8):
dgoD, gabT, gudX, rhmD, rspA, sdaA, sdaB, ycjG

Further genes annotated to more specific terms (52):
adiA, aldA, ansB, aspA, astA, astB, astC, astD, astE, csdA, cyuA, cyuP, dadA, decR, dsdA, dtd, feaB, gabD, gabP, gadA, gadB, gcvH, gcvP, gcvT, glaH,
glsA, glsB, glyA, hinT, iscS, iscU, kbl, lhgD, lpd, ltaE, metC, patA, patD, putA, puuE, sad, speA, sufS, tdcB, tdcD, tdh, thiI, tnaA, tusA, tynA,
yfcF, yibF

GO term: amino acid catabolic process
The chemical reactions and pathways resulting in the breakdown of amino acids, organic acids containing one or more amino substituents.
Identifier: GO:0009063
Synonyms: amino acid breakdown; amino acid catabolism; amino acid degradation; cellular amino acid catabolic process
Parent terms: is a amino acid metabolic process; is a catabolic process
Child terms with annotated genes: L-arginine catabolic process (8); L-asparagine catabolic process (1); L-aspartate catabolic process (1); L-glutamate catabolic process (3); L-glutamine catabolic process (2); glycine catabolic process (5); L-phenylalanine catabolic process (4); L-proline catabolic process (1); L-serine catabolic process (5); L-threonine catabolic process (5); L-tryptophan catabolic process (1); L-ornithine catabolic process (1); GABA catabolic process (6); L-selenocysteine catabolic process (2); L-cysteine catabolic process (10); L-lysine catabolic process (4); D-amino acid catabolic process (4); amino acid fermentation (1)
